Organism: Homo sapiens
Source: Enrichr library Rare Diseases GeneRIF Gene Lists
Set type: genes associated with a disease
Resource: https://www.ncbi.nlm.nih.gov/gene/about-generif

Genes (18):
- CACNA1C (calcium voltage-gated channel subunit alpha1 C)
- CACNA1D (calcium voltage-gated channel subunit alpha1 D)
- CALR (calreticulin)
- CXCL10 (C-X-C motif chemokine ligand 10)
- EDN1 (endothelin 1)
- HLA-C (major histocompatibility complex, class I, C)
- HLA-DQB1 (major histocompatibility complex, class II, DQ beta 1)
- HLA-DRB1 (major histocompatibility complex, class II, DR beta 1)
- IFNA1 (interferon alpha 1)
- PLAUR (plasminogen activator, urokinase receptor)
- RO60 (Ro60, Y RNA binding protein)
- SCN5A (sodium voltage-gated channel alpha subunit 5)
- SIGLEC1 (sialic acid binding Ig like lectin 1)
- SSB (small RNA binding exonuclease protection factor La)
- TGFB1 (transforming growth factor beta 1)
- TLR7 (toll like receptor 7)
- TNF (tumor necrosis factor)
- TRIM21 (tripartite motif containing 21)

Gene list: Congenital heart block
